# FLO-1

Organism: Homo sapiens
Source: Enrichr library DepMap WG CRISPR Screens Broad CellLines 2019
Set type: genes whose CRISPR knockout reduces the fitness of a cancer cell line
Resource: https://depmap.org/

Genes (437):
AARSD1, ACACA, ACLY, ACSL3, ADAR, ADAT3, ADNP, AFDN, AHCYL1, ALX3, AMD1, ANKHD1, ANKRD11, ANKRD52, ANKS6, ARF1, ARF6, ARMC6, ARRDC1, ASB6, ASCL5, ATG4D, ATP5F1A, ATP5MG, ATP5PB,
ATP6V0E1, ATRN, AXL, BBLN, BCL10, BCL9L, BLOC1S3, BPIFB3, BPTF, C19orf25, CAMLG, CAND1, CAPNS1, CARD10, CARS2, CASC3, CBFB, CCDC106, CCDC137, CCP110, CDC25B, CDH1, CDK12, CDK4, CDS2,
CDV3, CEP152, CERCAM, CFAP410, CFAP97D1, CHTOP, CIMIP2A, CIT, CIZ1, CLPP, CNP, CNTNAP1, COA3, COA5, COA6, COG6, COG7, COMMD5, COMMD7, COMMD8, COPS9, COQ5, COQ7, CORO6, COX10,
COX11, COX16, COX18, COX19, COX4I1, COX6B1, CRX, CRYBB3, CSDE1, CTAGE9, CTDNEP1, CTU1, CTXN1, CUTA, CXCL1, CYB5R4, CYFIP1, DARS2, DAXX, DAZAP1, DCDC2B, DDN, DDX17, DDX19B, DDX28,
DET1, DIAPH3, DMRTA2, DNAJA1, DNAJB6, DNAJC13, DNM1, DPH2, DPP7, DPPA5, DYNC1LI1, EED, ELMO2, ENSA, EP300, ERP44, F2R, FAAP20, FAAP24, FAM120A2P, FAM229A, FBXO42, FBXW11, FBXW7, FCGR1BP,
FECH, FFAR2, FGFR1OP2, FH, FIG4, FKBP1A, FLII, FNDC10, FOSL1, FOXA2, FOXL2, FOXM1, FOXRED1, FZR1, GAB2, GAS2L2, GATB, GATC, GET4, GFM2, GJC1, GNB1, GNB2, GOLGA2, GOLGA6L6,
GOLGA8N, GPAT2, GPHRA, GPI, GPR179, GPR61, GTF2H2, GTPBP10, HAX1, HCRTR1, HEXIM1, HK2, HMBS, HNRNPAB, HNRNPCL1, HOMER3, HPS1, HRAS, IBA57, ILK, INTS12, IPO5, ITGAV, ITGB5, JOSD1,
KDSR, KHDC4, KIF18B, KIF20A, KIF2C, KLHL3, KMT2D, KPNA2, KPNA6, KRT17, KRT31, KRTAP2-4, KRTAP21-1, KRTAP4-7, KRTCAP2, KRTDAP, KXD1, LAMTOR1, LCMT1, LCN10, LCN6, LCN8, LDB1, LENG1, LIAS,
LIMS1, LIN54, LINC02875, LRRC45, LTBP3, MAD2L1BP, MAEA, MAG, MALT1, MAP2K2, MAP3K8, MAPK1, MAPRE1, MCAT, MECR, MEPE, MGRN1, MIB1, MICOS13, MINDY1, MOK, MRM2, MRM3, MRPL1, MRPL23,
MRPL30, MRPL37, MRPL44, MRPL46, MRPL47, MRPL51, MRPL58, MRPS17, MRPS18C, MRPS2, MSRB1, MTERF3, MTERF4, MTG1, MTMR3, MTRF1L, MTRFR, MXRA7, MYBL1, MYBPHL, MYLK2, NAGLU, NBPF6, NDUFA10, NDUFA3,
NDUFAF1, NDUFAF6, NDUFAF7, NDUFB2, NDUFB3, NDUFB7, NDUFB9, NDUFC1, NDUFC2, NDUFS1, NDUFS8, NDUFV1, NECAB3, NEK1, NGRN, NME5, NOA1, NPIPA5, NPIPB5, NRDC, NSUN4, OGA, OGFR, OPA1, OR4N2,
OVCA2, OXSM, PAICS, PAK2, PARD6B, PARVA, PAXIP1, PCIF1, PDCD6IP, PDCL, PDE12, PDS5A, PET100, PI4KB, PIGS, PIGT, PIGV, PKN3, PLGLB2, PMM2, PNISR, POLG, POLQ, POLR1G, PPIAL4D,
PPIP5K2, PRAC1, PRAMEF17, PRAMEF5, PRKAR2A, PROCA1, PRODH2, PRPF39, PTCD1, PTGES2, PTK6, PTP4A2, PTTG1, PXN, PYURF, RAB10, RAB11FIP4, RAB7A, RALGPS1, RAPGEF1, RBFA, RBM12, RBM18, RBSN, RELA,
RER1, RFFL, RHOA, RHOT2, RMND5A, RNF25, RPIA, RPUSD3, RPUSD4, RRAGA, RSAD1, SAMD4B, SAMHD1, SCAND1, SCNM1, SCO1, SCRN2, SDHAF1, SERF2, SETX, SIRPA, SLC1A5, SLC2A1, SLC31A1, SLC34A3,
SMAD6, SMARCA5, SMG8, SOCS3, SP2, SPAG4, SPAG5, SPAG9, SPATA13, SPHK2, SPNS1, SSB, STIP1, STK11, STRA13, SYNCRIP, TAF4, TBC1D16, TBC1D29P, TBX3, TEKT2, TEPSIN, TEX101, TFAP2C, TIE1,
TIMMDC1, TIPRL, TLCD1, TM7SF2, TM9SF4, TMCO6, TMEM143, TMEM240, TNRC18, TNS3, TRIM37, TRIP13, TRIT1, TRMT10C, TRMT6, TRMT61A, TRNAU1AP, TRUB2, TSC22D2, TSLIG3C, TSSK3, TTC7A, TUBA3D, TYMS, UBA6,
UBE2C, UBE2G2, UBE2J2, UBE2K, UBE2S, UBE2Z, UFSP2, UGP2, UPK1A, USP19, UTP6, VAC14, VCL, VCPIP1, VPS16, VPS37C, VPS45, VPS4A, VPS52, VPS54, WARS2, WASHC2C, WASL, WDR48, WDR59,
WDR83OS, WDR88, WDTC1, XKR7, YTHDF2, ZBTB7A, ZC3H13, ZNF283, ZNF658, ZNF793, ZNF835, ZPBP2
